GO term: glycine C-acetyltransferase activity
Species: Macaca mulatta
Database: Gene Ontology annotations
Description: Catalysis of the reaction: acetyl-CoA + glycine = L-2-amino-3-oxobutanoate + CoA.
Identifier: GO:0008890
Parent terms: is a C-acetyltransferase activity; is a amino acid acyltransferase activity
Aspect: molecular function
Evidence codes: IEA electronic annotation

Genes annotated directly (1):
- GCAT (glycine C-acetyltransferase): enables, IEA
